Organism: Homo sapiens
Source: CellMarker 2.0
Tissue: Testis
Condition: Testicular Germ Cell Tumor

Marker genes (1):
- FOXL2 (forkhead box L2): experiment (PMID 34845303)

Cell type: CD4+ T cell, Testis, Testicular Germ Cell Tumor
Cell Ontology: CL:0000624
Papers: Molecular assessment of testicular adult granulosa cell tumor demonstrates significant differences when compared to ovarian counterparts. Modern pathology : an official journal of the United States and Canadian Academy 2021 (PMID 34845303)
